actin cytoskeleton
Homo sapiens, miEAA, miRPathDB GO Cellular component mature

microRNAs (20):
- hsa-miR-1-3p
- hsa-miR-133a-3p
- hsa-miR-149-5p
- hsa-miR-1914-3p
- hsa-miR-193b-3p
- hsa-miR-200c-3p
- hsa-miR-218-5p
- hsa-miR-23a-3p
- hsa-miR-23b-3p
- hsa-miR-3126-5p
- hsa-miR-3615
- hsa-miR-448
- hsa-miR-4747-5p
- hsa-miR-4787-5p
- hsa-miR-5194
- hsa-miR-5196-5p
- hsa-miR-6072
- hsa-miR-6738-5p
- hsa-miR-6875-5p
- hsa-miR-6891-3p
